Organism: Homo sapiens
Source: miEAA, miRWalk Diseases mature

microRNAs (1):
hsa-miR-204-5p

microRNA set: Coloboma
